# TESK1 (testis associated actin remodelling kinase 1)

Organism: Homo sapiens
Source: KEA3, Cheng.PPI library
Content: binding partners compiled by Cheng and colleagues

Interacting proteins (12):
SPRY4 SPRY1 YY1 YWHAB SPRED1 SPRY3 ARAF SPRED2 ABCB4 CFL1 PFKL SPRY2
